Organism: Candida albicans SC5314
Source: Gene Ontology annotations
Aspect: cellular component
Evidence codes: IEA electronic annotation

Genes annotated directly (1):
- CHK1 (Chk1p): part of, IEA

GO term: protein histidine kinase complex
A complex that possesses protein histidine kinase activity.
Identifier: GO:0009365
Parent terms: is a protein kinase complex
